Gene set: CHEMBL:CHEMBL528694
Species: Homo sapiens
Database: Harmonizome dataset DGIdb Drug Targets 2026
Link: https://dgidb.org/results?searchType=drug&searchTerms=CHEMBL:CHEMBL528694
Set type: drug
Association: protein-drug associations by data aggregation and curation
Measurement: association by data aggregation

Genes (14):
NR2E3, NFKB2, RELA, AGTR1, NPSR1, NFKB1, OPRK1, HSP90AA1, ATXN2, ATAD5, BAZ2B, IDH1, KDM4A, GMNN
